Organism: Homo sapiens
Source: Harmonizome dataset GeneSigDB Published Gene Signatures
Set type: PubMedID
Association: gene-PubMedID associations by PubMedID of publication reporting gene signature
Measurement: association by data aggregation

Genes (15):
ANP32E, C1GALT1, EHD1, GSTA3, IL10, IL21R, KRT15, MTHFD2, MYO7A, PPP1R16B, PTN, RGS16, SLA, TRIB2, WIF1

Gene set: 17638852-Table7
Study: PMID:17638852
Link: http://genesigdb.org/genesigdb/signaturedetail.jsp?signatureId=17638852-Table7
